microRNA set: metanephric capsule development (GO:0072213)
Species: Homo sapiens
Database: miEAA, GO Annotations indirect mature

microRNAs (2):
hsa-miR-215-5p hsa-miR-30a-5p
